Compound: Kinome_1123
Species: Homo sapiens
Database: DSigDB
Evidence: kinase inhibitor profiling, Roche panel

Targets (5):
- CDC7 (cell division cycle 7): Ki 0.316228 nM
- CLK4 (CDC like kinase 4): Ki 3.98107 nM
- HIPK2 (homeodomain interacting protein kinase 2): Ki 12.5893 nM
- PRKX (protein kinase cAMP-dependent X-linked catalytic subunit): Ki 12.5893 nM
- STK17A (serine/threonine kinase 17a): Ki 7.94328 nM
